congenital hydrocephalus 1
Homo sapiens, Rat Genome Database disease ontology annotations

A congenital hydrocephalus that has material basis in homozygous mutation in the CCDC88C gene on chromosome 14q32.

Identifier: DOID:0070682
Synonyms: HYC1; nonsyndromic hydrocephalus, autosomal recessive 1
Parent terms: is a autosomal recessive disease; is a congenital hydrocephalus
Evidence codes: IAGP association of genotype and phenotype

Genes annotated directly (2):
- FSD1L (fibronectin type III and SPRY domain containing 1 like): IAGP from ClinVar PMID:25741868
- CCDC88C (coiled-coil and HOOK domain protein 88C): IAGP from ClinVar; IAGP from OMIM; IAGP from ClinVar PMID:16199547; 5 more
